# PMC4636226-pone.0141171.s004.xls-Genes UP mRNA-Unnamed 2

Organism: Homo sapiens
Source: Enrichr library Rummagene signatures
Set type: gene sets mined from supplementary tables of open-access papers
Resource: https://rummagene.com/

Labelled up (655):
SLC7A6, TMEM131L, ZNF276, ZEB2, PIEZO1, CARS2, TNFRSF10C, NSD2, LIMK2, PPARD, BAG3, RSAD2, PIK3R5, ZNF316, HIP1R, FASTK, ACAP1, UBA7, ANKRD13D, PRRC2C, ZMIZ2, GRAP2, PRKD2, NOL6, CACTIN,
ZBTB17, PCNX3, ZBED5, ZNF414, ARAP2, MPRIP, FNBP4, JMJD6, WDR74, PCSK7, TSC2, RERE, CDKN1C, ZFYVE27, GON4L, SAFB2, TMEM259, CSNK1G2, TBC1D9B, SLTM, SCAF4, SRSF6, USP20, DGKD, CIC,
FGD3, OAS3, PAN2, ARHGEF7, ERCC5, BLTP1, SBNO2, VPS8, IKBKB, BRD1, ANKZF1, DPP7, GAK, INPPL1, GZMB, CDK12, USP36, SLC25A36, RNF149, DHX15, YY1AP1, BIRC3, SMC4, CLIP1, XAF1,
NISCH, ATP2A2, SMARCC2, MAP3K14, ATG4D, IRF9, ANKRD12, NPEPPS, METTL3, ZRANB2, KPNB1, GSTM2, MAP2K7, AMPD2, MX1, EXOSC10, PDE4D, SMG1, HBP1, GSTM1, POLR3E, SH2B1, HSH2D, GBA2, ABCA7,
SREBF1, PDE4DIP, DHX38, NR4A2, TXK, NBEAL2, TMEM94, SPSB3, FAM193B, MPHOSPH8, SLC12A9, ABR, MYO15B, LRRC37B, FAAP100, LRRC37A3, EHBP1L1, NFKBIZ, PCYT1A, LSG1, POLG, SH3BP2, RBBP6, INF2, PPIF,
TRMT2A, REXO1, PARP12, ANKMY1, SF3B1, TMEM175, PLCD1, SRCAP, PLCB2, RBM5, CD84, REV1, NECAP1, TNFRSF10A, CTLA4, SNRPA1, HDAC7, OGA, ANAPC2, MYLIP, TIPARP, ACAP3, PLK3, SUN1, NAA16,
FOXK1, NOP56, HECTD1, IFIT1B, SPG11, UPF1, MX2, CLK3, BTN2A2, SYTL1, FBXO44, MINK1, DUS3L, RSRP1, PIK3R1, TBC1D4, CLASRP, TNFRSF25, MYBBP1A, PER1, NXF1, CSNK1D, PNISR, APOL6, KIF21B,
SPG7, EZH1, ENTPD6, SBF1, SMG5, MCM7, PHF12, INTS1, LRCH4, HDAC10, MAFK, ARSA, SGSM2, MACF1, COG1, SP140, IRF7, SAMD9L, RABGGTB, LMF2, RIOK3, IL11RA, PPIL2, FANCA, NDST2,
DNM2, PRDM2, LPIN1, AKAP8, UBXN4, KDM3B, NUP153, SFSWAP, BICRA, DIS3L2, RUSF1, ARGLU1, DNMT3A, PML, TNFAIP3, TCOF1, SERPINB9, SNRNP70, GET4, METTL17, SETD1B, MED15, CLK4, ZNF394, CDC16,
NPRL2, CREBZF, PCF11, ANKHD1, ABCD4, MIB2, NUMA1, MAN2C1, HELZ2, SLC25A45, FCHO1, ACOT9, SPEN, MSTO1, CREBBP, SF1, DDX23, RBM25, TRABD, GALNS, ZC3H12D, USP11, HAUS3, DNAJC11, EIF2AK2,
LRRC37A2, MYO18A, ORMDL1, P4HTM, USP24, MSL3, RSRC2, CXXC1, ATG16L1, MAT2A, PPWD1, SLC25A28, MIDN, PPAN, MAN2A2, ARIH1, CHKB, HERC1, MAP3K1, MPPE1, PIGG, KIF22, GCC2, ATG16L2, DENND4B,
UCKL1, TNFRSF10B, MARCHF6, MYO9B, UBAP2L, PIM3, SIN3B, AP1G1, SETD5, CDK5RAP3, TUBGCP6, CAMTA2, STX16, DCAF15, PKD1, CHERP, DNMT1, ZZEF1, ARFGAP1, MOGS, CENPT, KANSL1, MED24, GGA1, AKNA,
CBLB, UHRF2, MPHOSPH9, ZNF638, CMPK2, CRTC2, STAT2, TARDBP, CHD1, SFPQ, RORA, HGS, TMC8, HAPLN3, EML3, VPS16, TRAPPC14, POLRMT, SLC8B1, IKZF3, CCNL2, DDX39A, ARHGEF1, STIM2, USP15,
FBXO33, DDIT3, LDB1, DDX56, YJU2B, RBM26, SECISBP2, ACADVL, PGAP6, SYMPK, SHFL, SPPL2B, PRPF39, MOV10, CCDC159, FYB1, TECPR1, IFIT1, IL6ST, CAPN10, MAPK8IP3, BMAL1, FLYWCH1, CCNT1, DPH1,
FBXW7, AP5Z1, CCNL1, ABCA2, FAM111A, TBX21, GTPBP2, CHD3, SUPV3L1, CNTRL, REC8, SMAD3, DPH7, RNF19A, CORO7, TSPAN32, SLC39A13, CDK5RAP1, LIG1, KMT2D, PATL2, USP34, TLK2, MYO1F, HNRNPH1,
EDC4, ARHGEF18, RALGDS, SLC12A7, USP19, PPM1K, UBR5, LUC7L, KANSL2, TPP2, ROCK1, STAT4, JAK3, BCL3, SP100, CAPN15, MAU2, GALT, RNF213, MMS19, ATP13A1, ATXN7, ZSWIM8, METRNL, LMBR1L,
CDK9, PRMT7, AP1G2, EML2, FCER1A, FBXO11, PHC3, AKAP8L, SRRT, GPATCH8, TRAF1, SGSH, EML4, TRMT1, FYRD1, TRIB2, NIPBL, ANKHD1-EIF4EBP3, PPAN-P2RY11, RBM39, VAMP1, ZNF598, NOP2, ENTPD4, SFI1,
DGKA, FAM76B, CLEC2D, AAK1, ZC3H18, DYNC1LI2, SRRM1, FAM13A, PAN3, EXOSC2, ZDHHC8, ANO9, DIP2A, ATG9A, PGGHG, SIK1, NOL8, KDM2A, TNFRSF10D, SMCHD1, QRICH1, CTC1, PRPF38B, ACIN1, MCM3AP,
GGA3, CIZ1, ATOSA, LTBP4, PPP6R2, EIF4G1, TUT1, TYMP, TRIM13, ECHDC2, ZNF76, ASNS, CLCN7, AHCTF1, PHF21A, KHNYN, TARBP1, UTRN, CCDC82, ZNFX1, COLGALT1, SRRM2, BBS2, TIA1, RBM6,
ANKRD11, ST6GALNAC6, TMUB2, XAB2, NFKB2, TCERG1, VPS39, SPNS1, BTN2A3P, TBC1D2B, GBP5, PPP1R12C, DGKQ, BTN2A1, PNKP, WDR59, KDM3A, IKZF5, CLDND1, ILF3, JMJD1C, ZBP1, TRMU, CDK11B, RNF44,
PLCG1, PRP4K, OFD1, BAZ1A, ZC3H12A, PCED1A, SPON2, EIF2B5, SRSF11, GPR174, NADSYN1, CDK10, TIAM1, CCAR1, CCDC88C, SREK1, MARK3, TPCN1, KAT2B, ZAP70, CLK1, LRRC37A, RHOT2, HEXD, PPP1R35,
DHRS3, COPG1, S1PR5, DTX3, MRPL38, DYNLT1, TYK2, PLA2G6, CASP8, ERCC3, PARP6, TPR, NCOR2, OASL, CHD2, CHFR, ARID4B, CCNT2, ITGA5, OSER1, DHX30, CMTR1, SRSF2, ARRDC2, FCHSD1,
DDX17, USF1, LRATD2, PPP1R12A, MTCH1, ANKLE2, PITPNM1, TELO2, SLC20A1, ODF2L, FZR1, BRD4, LTBP3, TMC6, SRSF7, GZMH, R3HDM2, CHD8, RSF1, CASC3, FAM193A, TNK2, SELENOO, KIAA0319L, VILL,
OGT, CDC42SE1, MBD6, TMEM63A, NOL11, PILRB, SP140L, PIGH, SPTBN1, CBX4, CCDC88B, PARP9, NEMF, CELF1, BCL9L, HERC6, RNF216, DHX36, LLGL2, LPCAT4, WHAMM, SIRT7, PHF3, NFRKB, VPS13C,
SLC12A6, CARMIL2, BRD9, FOSL2, RASGRP2, NSMCE4A, BPTF, GSTM5, NLRC3, ASXL1, ZMYM2, PHYKPL, IFI44, AFF1, BICDL1, MED17, MAP7D1, RNF126, ITSN2, PNN, LUC7L3, ZCCHC2, SGSM3, PIP4P1, SETD2,
CDK16, RABGGTA, TRIM25, ABCF3, PTCD3, NOL4L, LZTR1, SLC5A6, ULK3, DCAF8, NLRP1, CDK11A, NLRC5, NAXD, USP16, PASK, PIK3CD, RPS4X, YLPM1, FHIP2B, PACS2, TCIRG1, DMTF1, HIF1A, KRI1,
MUS81, SKIC3, ARID5A, TUT4, MICAL1

Study: PMC4636226
